# lateral trapezoid nucleus

Organism: Mus musculus (genes given as human orthologs)
Source: Harmonizome dataset Allen Brain Atlas Adult Mouse Brain Tissue Gene Expression Profiles
Set type: tissue
Association: gene-tissue associations by differential expression of gene across tissues
Measurement: gene expression by in situ hybridization

High expression (1642):
TYSND1, SHCBP1, KLHL32, PSAPL1, ATF7IP2, MB, BBS5, CNOT6, TCHHL1, RAMP2, BPIFB1, WDR35, ZNF503, IFT22, KPNA7, SLC25A3, TKTL2, TMEM94, GTF2E1, GTSE1, DMAC2, BCAS3, AKAP3, PAOX, STK24,
TMEM190, PRKCI, SLC16A7, PIKFYVE, B3GALT4, TICAM1, AGAP3, CFAP107, SLC39A13, CPXM1, SELP, CDS1, RCAN2, CNN1, NUP153, CHCHD10, TRAF7, FBXO32, TAS2R46, PDZD7, SLC12A7, CNTN5, TAOK2, JAK2, MARK4,
GGCT, MANEA, TEX2, ALX4, ANKRD44, KANK4, GPHB5, TM7SF2, HSPG2, GSTM1, MOSPD3, LMOD2, SMURF1, LETM2, PPP2R5D, IFI44L, TNFAIP8, TNFAIP2, NCS1, RHOJ, QTGAL, SEMA4B, IL22RA1, EFCC1, OVCH2,
PSME3, TTC23L, KGD4, FGF1, TTC9C, SMAP2, H1-2, TFPI, ARHGEF6, ANKRD11, SRBD1, MSTO1, MYO3B, RUVBL2, TMPRSS11A, COX6B1, THUMPD1, MYSM1, RNF13, OOEP, CRYBG2, PGCKA1, FBXO17, TLX2, NBEAL2,
TMEFF1, DAZAP2, SCRT2, COA4, INHBC, GPR162, MBNL2, SYTL2, LIG1, PCTP, DHX34, AP1G1, TNFRSF14, YWHAQ, ELAPOR2, KPLCE, PHOX2A, PARM1, DENND2C, COL16A1, PPP1R14A, ACTR5, SPTSSA, VWA8, SORD,
SLC12A3, GALNT1, ESRRB, TWF2, SIGLEC8, CPAP, PPCS, PHLDA1, TAF5L, CCR1, ENPEP, SPOCK2, ATP5MC3, YJU2B, ZNF707, GKAP1, EID3, PHYKPL, APOB, ACSL4, COXFA4, TNFSF15, ZSCAN29, ECHS1, KLHL15,
ASB13, RCOR1, RGS7, IQSEC1, SNX27, CHAD, ETV6, BEND3, MBNL1, DDX27, TTBK1, GTF3C6, PPP1R13B, DNAJA3, EIF4EBP3, COPE, CNIH1, BCL2L1, POLR2A, CCDC184, TEX264, SLC38A1, COPS7B, TJP3, ZSCAN30,
ELOC, EVI2A, INHBB, AGO3, TMT1B, PRDM15, GALC, NPC1, LCORL, TRAK1, TRIM8, INTS4, IL17RC, EEFSEC, GGT6, NOC3L, ADGB, FABP12, WNT3A, TRPM6, CREB3, CD226, ITIH5, GADD45GIP1, ALPK2,
FASTKD2, EMC7, CYTL1, GSX2, ANKRD13D, PIK3C2B, CDC50B, C1orf198, NHLH1, CCDC81, DCK, AURKAIP1, SLC30A10, NDST2, NLRP6, BMP6, MED31, RYK, TGFBR3, UQCRC1, HS6ST2, NDUFV1, PDZK1IP1, RALGAPA2, ELAVL1,
TMEM143, DMBT1, MGARP, STX8, PSMB10, OR51E1, MICU1, TTLL7, DCAF8, ASPNAT, NME4, CYTH1, FA2H, SNN, GLTP, PSMC2, DUSP23, TMC6, ETNK1, SLC17A2, OCM, ATOX1, LTC4S, TMEM171, CLASP1,
ABHD10, IBTK, ATL3, FTH1, KIAA0825, KCNMB2, NT5C3A, TRIM31, PCBD2, ACSL3, IRF9, NDUFV2, GAS2L3, MOCS3, ODF4, CLPX, TMCO4, CLDN18, FSHB, CABP4, PRRX2, YBX2, MAP4K5, TBX15, ACTL7B,
S100A16, TRIOBP, PHB2, PRKDC, ZCWPW1, LRRC49, COL19A1, OMG, ATP5MJ, STON1, FAHD1, THRSP, KCNH8, PCDHAC1, QNG1, ZNF879, HDDC3, CIB3, NDUFB8, AQP11, OLIG1, HDHD2, ITFG2, AGR2, LAT2,
QKI, ORC3, SLC38A10, SERINC3, ENAH, FBXL7, OGFOD3, SMPD2, MPC1, PARP2, MTFR1L, HSD17B14, MIER1, BICC1, ADTRP, ADSS1, ILRUN, CLUH, RAB3GAP1, SCN7A, PPP4C, CMTM5, FKBP3, SLC51B, CCDC25,
LHFPL1, CD164L2, HCN3, CCNE2, RWDD2B, RAB39A, SMIM12, ZBTB21, MAPK8IP1, SLAMF1, UCP3, ARSA, TMEM63A, SH3RF3, UBA3, DAND5, METTL21C, PMM1, MTBP, TUBB3, SIRT2, ATP5PB, PRSS56, TMC3, MASP2,
STK11IP, PSMD14, PLLP, ALDH1A3, WNT1, ACSL6, RAB9A, PEX11G, DPPA4, CLCN6, ELL3, C19orf47, CPLANE1, LIN9, SDR42E1, IMPG1, RNF222, ADAMDEC1, FFAR4, CUL5, MOGAT1, SLC16A12, PLA2G4A, CD180, DDHD1,
PRKX, RPP40, WNT9A, ZNF358, COX14, FOXA2, NPBWR1, NDUFB2, MS4A7, OASL, ALKBH2, KLF2, SOAT2, SCRN2, ANGPTL2, DAAM2, SAMD10, KRT40, SEC16B, DUS1L, CPTP, BACH2, RUBCNL, RSAD1, SMG8,
TFB1M, CEP95, SLC25A11, PRODH2, LACC1, FANCD2OS, TNFSF4, NDUFS8, HMOX2, SLC25A42, MED21, LILRB3, NFE2L1, PRSS42P, SLC20A1, TUBA3E, PLEKHM3, CHM, MOK, CLDN22, NOL12, KLF7, DCBLD1, EPB41L5, GAS2L1,
C6orf136, ZSWIM7, GAS2, MMP3, CARHSP1, VSTM4, DYNC1LI2, TMEM125, DDX21, UGT1A6, TMEM14C, MRM1, CLDN12, FOXF1, GNAT2, RAB30, ZNF622, ZC2HC1B, CDKAL1, C22orf23, MOGS, APLP1, FGFBP3, PKMYT1, ATP5F1A,
UNC5B, SYCN, PRMT3, SUDS3, DNAAF6, RMND5A, MATCAP2, BMP8A, MSRB1, ZNF319, JUN, DCP1B, TAS2R41, ACTA2, SCPEP1, TMEM17, ATPAF2, DBNL, NUF2, CCL25, VIPAS39, CD84, TNNI1, CLRN3, CLDN17,
JAM3, ARHGAP30, KIN, STOML2, RSPO1, RPS12, TSFM, DDX39A, TRAP1, CAPN2, SIGMAR1, MSR1, GORASP2, COPS7A, PPIP5K2, AIF1L, CASP8AP2, ETHE1, RUNDC1, KLF11, TUFM, FYTTD1, SLC6A9, SDF4, GRAMD2B,
TMEM205, CYSLTR2, MCPH1, AMZ1, CDC5L, ZNF18, KCNA3, EMP2, GANC, CPEB1, MARCO, CC2D1B, STK38L, RBM4B, SEM1, CHAF1A, NHERF2, PHB1, CYTH2, ALPK3, REL, ARID4B, HAUS2, ACYP2, ZNF827,
PACS2, TMEM218, GFPT2, COQ5, SLC16A4, ARHGEF11, PEX11A, CCNB2, MICALL2, CCT3, UCK2, ACAT1, RPL7A, CMTM3, TARS2, SMPX, RAP1GAP, GPR157, ZYX, PLEK2, TMEM209, P2RY13, IDNK, PTCD2, SUGT1,
EVI2B, POGLUT2, GML, AP1M2, SEZ6L2, RERG, PIK3AP1, CFAP161, IARS2, TFAP2D, DNAJB4, KMO, SLC3A2, SPESP1, FRMD4B, LIAS, FASTKD3, FRG1, ERICH3, ANAPC5, CORO6, MS4A5, UTP6, PARD6B, EGF,
LRP11, FBXL15, HMX1, PKNOX1, PDE3B, SUFU, USP48, GUCY2F, CATSPERB, NXPE3, NDUFAF2, QPRT, SHQ1, RIMS1, IL17RB, GPR84, UBL4A, HDLBP, SEC16A, SNURF, CYB561D2, SYCE2, CLPTM1, PLD1, RTRAF,
EIF3J, FBXL21P, DUS4L, CACNG1, TPPP3, POPDC2, ENPP5, HAO2, MOG, PPCDC, ZFP3, USP39, AIRE, FBXO41, C2orf42, N4BP3, FBXO44, BCAT2, FBXO40, PFN1, CDYL2, TMEM184C, TSTD2, PRDM5, RARS2,
ATP5PF, PRSS38, TMEM160, HMGXB3, ZMAT4, PSMA5, TBC1D4, VDR, NDUFA3, PSMA7, MANSC4, USP49, CENPQ, FAM228B, CPB1, MYO6, SLC35F6, ANLN, IMPG2, ADRB2, EPHB4, KRCC1, NR2E3, BARD1, PTK6,
BDKRB2, COL6A6, INPP5J, NDRG1, DFFA, SNAP29, VKORC1, TONSL, ADAMTSL5, DISP1, RIC3, ZNF263, MAPKAPK5, ENTPD6, SKIC3, ZNF623, DGKA, C11orf86, SUCLG1, TCEA3, KYAT3, FLT3, LRRN4, MINDY1, CIDEB,
FNDC8, SCNN1G, PLG, OLFML1, CYP7A1, UBA7, MAPRE1, ASPG, HEMK2, FLII, RHOT1, VEZF1, CA2, TMEM207, PRG3, PIN4, LPXN, C4orf36, IL6R, IRAK1, NACC1, ZNF235, FGL2, NACA, C2orf81,
CERS3, ECSIT, ABHD11, C1orf52, SHKBP1, PLEKHG3, FMNL3, RANBP1, MID1, TAF4, RBM38, GARNL3, PGAM1, CBX8, ZFP91, RHOG, PACSIN2, RGS1, FBRS, TIMM22, PNPLA7, CSF1, PCDHA2, ARL5A, USO1,
CREB3L3, DOK1, PGM2, CA14, UPK1B, FIBP, IRGQ, BEX3, PRPSAP2, USP20, HMX3, CDA, NPAS4, TAFA5, MAP1A, TRMT10A, MAG, RPP21, LAIR1, RELB, KANSL2, COL9A1, WNT7B, APBB1, ARHGAP42,
LIMA1, CERS2, PRSS22, MBP, GPR68, TTC39B, RIOX1, EEF2, TALDO1, HES6, PDGFRB, COQ10A, TRIM16, WDR91, MUL1, DEUP1, SERPINB7, ENPP6, MYBL2, TMEM192, MLXIP, IKBIP, RASGRP3, ENDOD1, SLC25A22,
SEPTIN4, BCL10, DENND4A, APC, CUEDC2, SMPDL3A, INTS12, IKZF5, ZNF628, BAZ2A, PLET1, NEK4, TRMT5, CCS, SLC51A, TCTA, LRRC27, SLC25A10, CRYBA2, GUK1, PYCR2, RPL13A, NIPSNAP2, TGFB1I1, KCTD5,
FOXR1, HTR2B, GPX2, SNX11, ZFAND2A, DCTN3, CAPN9, AMPH, UGCG, INPP5F, PLSCR3, C1orf54, PIAS4, TTN, NLRP5, S100B, RAB13, TEX12, TRNP1, MYRF, GOT1, NDUFA5, PITX1, TREX1, SGSM3,
MROH1, ARL2, CBY1, PLIN4, VEPH1, RABL3, ADHFE1, MRPL36, PSME3IP1, BRAT1, ARHGAP24, UGT2B28, LAMP5, NDE1, APMAP, TAPBP, HMOX1, ACBD6, USP54, OPA3, P4HTM, TRPT1, ARR3, GMNC, RBM34,
RAB3IL1, TMEM26, SMC6, DENND4B, TYW3, C8orf33, SGCD, NUDT7, C16orf78, RBBP5, CSTPP1, UQCRHL, SPMIP9, PSMB7, NSMAF, GOLT1A, RNF24, COL24A1, SMG7, NDUFB6, IGDCC4, RBFA, CMSS1, FAM227A, CHFR,
STRIP1, PON3, TRIM24, PLAAT3, ZNF688, SPNS3, WFIKKN1, LGR5, TRAT1, RNF14, ZNF778, EHMT1, PCYT1B, SPO11, DGAT1, PSAT1, STEAP4, SCN10A, ZNF354A, UBAC1, CRBN, DDIT4L, AGPAT2, C5orf46, SASS6,
RAD54L, DACH2, GLIS1, HSD3B1, ALDH1A2, TMPRSS11D, MCM8, DCUN1D1, PHLDB2, FAM221A, SLC25A34, SYAP1, TIMM50, NLRX1, GSTP1, TIPIN, PRPF18, DNAAF2, FAM170B, TSTD1, ABHD4, MRE11, MYC, DNAJC21, ENTPD7,
FARS2, SLC23A1, NDUFA7, BCAN, WBP2NL, NUDT22, RPL27, SAYSD1, RBBP8, ZNHIT6, CASKIN2, COL11A2, RND3, SERPINB1, NUS1, RNF115, TAS2R38, SLC32A1, APOO, TNNT3, C4orf33, GREB1, PRSS37, UQCRC2, ARL2BP,
AKR1D1, TRIB3, EDDM3B, KBTBD11, AK3, BRCA2, CDC34, KYAT1, CHRAC1, MRPS18B, CTSK, ASPDH, TM4SF4, TMPRSS6, CTF1, CYB5D1, PEX11B, FIBIN, SPN, ISCA2, AKT1S1, BID, CCDC110, FCHSD1, PRPH2,
DNAJC24, GSTA3, ATP8B2, EIF5A, SIRT1, USP50, FAM209B, ZNF648, C10orf71, SART3, RNF10, ASPA, NIPSNAP3A, LYRM4, UBE2A, GKN1, SCRT1, EIF4G3, RAP2C, SLC7A6, APAF1, PSMB5, ACVR2A, ABAT, SFT2D2,
LIG3, SULT4A1, CNNM1, PELI3, BYSL, STAT1, WNT8B, HPF1, MSH5, VCPKMT, REEP4, ANO4, ZUP1, ATP1A2, SAMD11, ZNF665, HERC6, MRS2, OGDHL, TMEM52B, TMEM45A, PLEKHG4, SMG5, TLN1, WDR18,
BDKRB1, CAV1, TNFRSF11A, ADAMTSL4, RXRB, HCN2, DACT2, TEX36, THOC3, SNX19, LMBR1L, PIGF, ALKBH3, ART3, RNASEH2A, TMEM161B, TMEM185B, PLPP5, H2AJ, ZNF280C, ADAMTS14, EMCN, ZMPSTE24, FCF1, SLC5A2,
HOGA1, HCK, LILRB4, USP33, HGS, SEMA7A, FASTKD4, MAPK9, DAD1, SMPDL3B, SLC38A4, ZNF385A, TCEANC, PELI2, PIGP, EP400, MAGED1, TMEM38B, ATP8A2, NELFB, OSTN, RTN4RL1, XRRA1, CRIPTO, TMEM60,
SLC25A24, SOX10, CYP27A1, DLL1, ZNRF1, GLE1, NLRC5, ARF5, FAM78A, TRAF5, C12orf56, PALB2, METTL21A, ITIH1, CDC73, THAP2, EMILIN2, TAS1R3, HPX, MYF5, HAUS4, MROH7, PARVG, TSSK3, EPS15,
PTPRCAP, FABP5, CD302, TPRG1, IRF7, UBE2N, ACSS1, GJB5, FCGR2B, GARIN5A, AGTR2, SHH, CFAP299, SPINT4, DNAJC18, PCDHGA11, MAB21L2, MZT2A, BSND, CCDC8, FAM20C, MRGPRE, CFAP97, VPS52, ROMO1,
MCM3, HAPLN4, CTRL, RALGAPA1, RSU1, MEX3A, BPHL, RPS27A, NXPH2, OGFOD2, HES7, ALX1, DLX5, GFAP, SURF6, MAP7, SMTN, PACRGL, CCT5, SLC9B1, CIMAP1D, METTL5, TAF13, LIPH, MINAR1,
MYO1D, OR51I1, RNPS1, PGLYRP1, DPT, TRIM25, MAP2K6, SECISBP2L, IL13RA1, MMEL1, RBKS, ZP3, CFAP74, PIGB, VPS35L, RRAGB, SCN4A, PPL, BCAR1, EFNA4, PAK1IP1, TBX21, MOSPD1, C19orf18, OR1M1,
IMPA2, CEACAM1, C1QTNF6, LOC81691, OSBPL9, NHP2, PLEKHM2, ZDHHC20, FGD4, STX12, VWA5A, C1S, DERL3, EFR3B, DBP, PANX3, GCFC2, SRXN1, SGO2, CAD, GPRC6A, OR13C8, CELA1, NOD2, TUBD1,
SPRY1, HEATR6, PSME1, ZNF3, RNF170, MGAT4B, CARNS1, EPRS1, LY6G5C, FZD6, PABPC4, SIRT3, JUND, DSE, WDR72, IRX1, CCM2, SPRR1A, TLE6, WIPF1, AZIN1, SNF8, FAM162A, CYB5R2, CNTFR,
KRT76, LRRC8A, DNLZ, MRPS31, SLC28A3, PLEKHH1, RBM47, STARD6, HS6ST1, FAM124B, OR1I1, HDC, ADAMTSL3, STUB1, DDI2, AGXT, ZNF48, PTPN22, ADH7, HDAC3, BTLA, NANS, STK35, AUH, UPF1,
ME2, HPGDS, PTGDR2, LYPD3, CRYGD, ASNSD1, GPR119, HYAL1, MOGAT2, TMED3, ARHGEF1, SLC22A13, PCDHGA3, CISD2, KAT5, DAAM1, UGT1A3, EPPK1, FKBP9, AKAP11, ROR2, HABP4, R3HCC1L, HLA-DQA1, BBS7,
WSCD1, FAM162B, EVL, LIN52, HIGD1C, PIP4P1, TRIM55, POU5F1, MGP, RAP1GAP2, MORN3, SLC1A7, GPR37L1, STOM, PHOSPHO1, FAU, UBE2Q2, SCAPER, FRYL, USP36, SINHCAF, KATNA1, REPS1, CCDC92, GAS6,
STKLD1, PLBD1, CHD6, MTF2, FASLG, MYO5A, ZNF654, IL33, GRAP2, SBK3, MORN1, DRAM2, PPY, HHAT, SLC25A5, LAMA1, HELZ, ACSM4, P2RY10, HGD, FAM216B, VILL, AIF1, PLCL1, ADIPOR2,
BIRC6, TMEM237, CRABP2, ZNF251, SLC20A2, ARHGEF10L, OTX1, AHCYL2, PPM1K, RASSF2, TG, NAT8, CCDC116, UBQLNL, CEACAM20, BLTP3A, PNKP, RANBP10, PLCZ1, CRIP1, MRFAP1, PNKD, BNIPL, NUP210L, IGF2BP3,
C4orf51, PCYT2, PSMB1, CCDC125, SYN1, BRI3BP, PDE8A, FOXD2, VEGFB, BEST2, PSMD13, KDM8, DEF8, MRGPRF, PADI2, SHANK2, SLC25A32, BOLA3, TRIQK, CD109, CYFIP2, ISOC1, ATF3, ZPR1, CHTF18,
G6PC1, SELENBP1, CP, ERCC6L, IGF2R, ANTXR2, CPSF4, PCDHB16, ANK1, TRAFD1, FBLIM1, RASSF6, CXCL6, CKAP5, TFAM, C16orf86, ACRV1, SPATA22, TUBGCP5, RTL3, PDK3, FOXL1, FOLR2, SFRP1, DNASE2,
EARS2, SUOX, STMN4, RTEL1, ZNG1A, TNK1, PPOX, THAP1, IMP3, ZNF593, ZNRF4, ZFP69, FNBP1, ATP5MG, MRPL35, ELF4, VRTN, TPD52L2, TOX3, MAN2A1, TIE1, ANKRD33, ZNF750, STX17, BCAR3,
LOC100505478, MBTD1, RNF144A, SLCO5A1, EZH1, GP1BB, SERP1, KIRREL2, AIMP2, EFEMP2, H3C8, PSKH1, NPRL3, LAMB2, NCOA4, OR2T6, WT1, RBM44, PPM1L, HSPBP1, STAMBPL1, KATNB1, C11orf96, H2AZ1, URI1,
UNC119, CMTM8, LRP2BP, PHLPP1, TNNI3, LEP, KCTD21, STK36, LYPLA1, INTS9, CHPT1, MAVS, DEGS2, DISP2, ACSF3, ITLN1, PATZ1, CAND2, PIK3CA, MKNK1, POLG, HSD17B13, ZNF691, EEIG1, FBXO24,
ATP6AP2, STAT4, CCDC134, PLA2G7, ELP4, FASTKD1, G3BP1, JMY, ASPHD2, RGL3, ALDH18A1, PFKFB2, FST, SLC4A1, APOA5, RLBP1, TRDN, LYSET, ACER2, THTPA, DNAJC9, DLGAP5, KLK6, NUDT4, NOX4,
ABHD14A, IP6K2, UBR4, PLEKHS1, PLCD1, ATP5F1D, RIOK1, ISYNA1, KIAA0319, CER1, MPST, LRRC59, LOC102723899, CCNH, ALDH1A1, ANXA5, PLAC8, FBP1, CDADC1, FAM168B, SARDH, NR2C1, TMEM169, NDUFB5, DNAJB13,
TMEM65, ALOX5, TOR4A, CUL3, TNNI3K, SLCO3A1, KIAA0513, BCL2, GPC6, SCN11A, DUOXA1, ATRX, PMP22, ZNF420, TTC21B, PIK3C3, ADPRH, TBATA, TAOK3, CMPK1, DEPDC7, ZFP90, WDR31, PGM3, PSMC1,
LRPPRC, FLNA, IFNG, FAIM, CYP1B1, BMAL1, JADE1, CDV3, GLRA4, UBL5, RABEP2, ZNF423, NDUFV3, HSPE1, EIF2B2, KDM5D, ELOVL5, WDR89, CTIF, NFAT5, SAA1, RPL27A, SEC11C, ZNF112, CDC42EP5,
HSPA14, NDUFAF7, APOC4, RNF6, MAP1LC3B, EIF4ENIF1, MAB21L1, VAMP1, PPP1R26, ZNF142, DNPEP, SEPHS2, PHGDH, P2RX4, DTD2, SH3BP4, STAB1, KLHL26, CCDC124, HOXD9, MTRR, SDR39U1, CARMIL2, SUMO1, MLANA,
PRDM9, PPARGC1A, AMACR, E4F1, IGF2BP1, CTDSPL2, HADH, MPZL3, RSPH6A, HEPACAM, SH3BP5, MOB3B, SLC26A6, MED4, TRIM36, EFHD2, ZPBP, ARMCX3, BTK, ING3, GBP2, CYP2S1, RIC8A, TOGARAM2, FGF19,
HIGD1B, CERK, CHRNA7, EPS15L1, DYNC1I1, ALKBH5, VWF, VARS1, TRIM39, PGGHG, ELAVL3, MRPL43, ADM, GPN3, LIFR, SLFNL1, ATP6V0A4
